# NR5A1 (nuclear receptor subfamily 5 group A member 1)

Organism: Homo sapiens
Source: DoRothEA
Confidence scale: A (highest, curated) to E (lowest, predicted from motifs or co-expression)

Confidence A, negative mode of regulation (2):
- CYP11B2 (cytochrome P450 family 11 subfamily B member 2)
- LHB (luteinizing hormone subunit beta)

Confidence A, positive mode of regulation (13):
- POU5F1 (POU class 5 homeobox 1)
- CYP19A1 (cytochrome P450 family 19 subfamily A member 1)
- SRY (sex determining region Y)
- STAR (steroidogenic acute regulatory protein)
- CYP21A2 (cytochrome P450 family 21 subfamily A member 2)
- CYP17A1 (cytochrome P450 family 17 subfamily A member 1)
- CYP11A1 (cytochrome P450 family 11 subfamily A member 1)
- CYP11B1 (cytochrome P450 family 11 subfamily B member 1)
- NR0B1 (nuclear receptor subfamily 0 group B member 1)
- HSD3B2 (hydroxy-delta-5-steroid dehydrogenase, 3 beta- and steroid delta-isomerase 2)
- AMHR2 (anti-Mullerian hormone receptor type 2)
- AMH (anti-Mullerian hormone)
- MC2R (melanocortin 2 receptor)
